# Renal cortical cysts

Organism: Homo sapiens
Source: Human Phenotype Ontology gene annotations

Cysts of the cortex of the kidney.

Genes with this phenotype in their diseases (15):
- GeneID:105259599: Beckwith-Wiedemann syndrome (OMIM:130650)
- MPDU1 (mannose-P-dolichol utilization defect 1): MPDU1-congenital disorder of glycosylation (OMIM:609180, 1/3); MPDU1-CDG (ORPHA:79323, occasional)
- CSPP1 (centrosome and spindle pole associated protein 1): Joubert syndrome with Jeune asphyxiating thoracic dystrophy (ORPHA:397715, occasional)
- CDKN1C (cyclin dependent kinase inhibitor 1C): Beckwith-Wiedemann syndrome (OMIM:130650)
- CD96 (CD96 molecule): C syndrome (OMIM:211750)
- IGF2 (insulin like growth factor 2): Beckwith-Wiedemann syndrome (OMIM:130650)
- KCNQ1 (potassium voltage-gated channel subfamily Q member 1): Beckwith-Wiedemann syndrome (OMIM:130650)
- ETFDH (electron transfer flavoprotein dehydrogenase): multiple acyl-CoA dehydrogenase deficiency (OMIM:231680)
- KDM2B (lysine demethylase 2B): neurodevelopmental disorder with congenital cardiac defects and variable renal and ocular abnormalities (OMIM:621474, 1/9)
- KCNQ1OT1 (KCNQ1 opposite strand/antisense transcript 1): Beckwith-Wiedemann syndrome (OMIM:130650)
- CEP290 (centrosomal protein 290): Joubert syndrome 5 (OMIM:610188, 4/8)
- KIAA0586 (KIAA0586): Joubert syndrome with Jeune asphyxiating thoracic dystrophy (ORPHA:397715, occasional)
- PIGQ (phosphatidylinositol glycan anchor biosynthesis class Q): developmental and epileptic encephalopathy, 77 (OMIM:618548, 1/1)
- ETFA (electron transfer flavoprotein subunit alpha): multiple acyl-CoA dehydrogenase deficiency (OMIM:231680)
- ETFB (electron transfer flavoprotein subunit beta): multiple acyl-CoA dehydrogenase deficiency (OMIM:231680)

Further genes annotated to more specific terms (5):
INVS NEK8 PEX1 PEX2 SKIC3

Identifier: HP:0000803
Synonyms: Cortical cysts
Parent terms: is a Renal cyst; is a Abnormal renal cortex morphology
Child terms with annotated genes: Renal cortical microcysts (5)
